Organism: Canis lupus familiaris
Source: Gene Ontology annotations
Aspect: biological process
Evidence codes: IEA electronic annotation

Genes annotated directly (2):
- LMBRD1 (LMBR1 domain containing 1): involved in, IEA
- CAV1 (caveolin 1): involved in, IEA

GO term: insulin receptor internalization
A receptor-mediated endocytosis process that results in the movement of an insulin receptor from the plasma membrane to the inside of the cell.
Identifier: GO:0038016
Parent terms: is a receptor internalization
